Organism: Drosophila melanogaster
Source: Gene Ontology annotations
Aspect: biological process
Evidence codes: IBA biological aspect of ancestor; IMP mutant phenotype

Genes annotated directly (2):
- Coq7 (Coenzyme Q7): involved in, IBA
- Wwox (WW domain containing oxidoreductase): involved in, IMP PMID:21075834

Further genes annotated to more specific terms (8):
dj-1beta, Arms, Sps1, cnc, grnd, Tace, Vdup1, egr

GO term: regulation of reactive oxygen species metabolic process
Any process that modulates the frequency, rate or extent of reactive oxygen species metabolic process.
Identifier: GO:2000377
Synonyms: regulation of reactive oxygen species metabolism; regulation of ROS metabolic process
Parent terms: is a regulation of metabolic process
Regulates: regulates reactive oxygen species metabolic process
Child terms with annotated genes: regulation of hydrogen peroxide metabolic process (1); regulation of superoxide metabolic process (1); regulation of reactive oxygen species biosynthetic process (3); negative regulation of reactive oxygen species metabolic process (7); positive regulation of reactive oxygen species metabolic process (1)
